Organism: Homo sapiens
Source: Enrichr library Enrichr Submissions TF-Gene Coocurrence
Set type: genes that most often occur with a transcription factor in gene lists submitted by users
Resource: http://amp.pharm.mssm.edu/Enrichr

Genes (299):
NCF2, SLC16A9, ZBTB16, HKDC1, SERPINA3, FOXE1, NTRK2, DEFB1, GJB4, POSTN, EGR1, SELPLG, HLADRA, CGREF1, ZNF750, PLEKHG1, PTPRD, CRNN, SPRR2D, MAP2, CNTN5, KCNJ16, CYP2C18, S100A9, PTPRH,
AZGP1, MMP12, B3GNT6, KCNMA1, DYNC1I1, BTF3P11, ALPK2, VWF, ANO4, KRT15, FXYD4, SERPINB8, NELL2, ABCA1, MRAP2, MKI67, DUSP5, IGF2, UTRN, CXCR1, KLF9, MMP1, NCOA3, PRIM2, MT1X,
TNFAIP6, ALDH3A1, ADGRV1, KRT34, IGFBP2, HBB, CEMIP, EGR2, FADS1, FGFBP1, PTGS1, POU3F3, NKAIN2, CXCL2, QRFPR, ANK2, CP, MTUS2, PRDM1, GCNT3, IL6, VSIG2, PTP4A3, HS3ST1, AKR1B10,
SLCO1B3, DSP, LMO1, FOLR3, CFI, MOCOS, PCSK1, ACSM1, THEMIS, CYP1A1, CPVL, CACNA1B, STATH, DEPTOR, SCUBE2, HLA-B, KRT24, RP1L1, SCGB1D2, KLRB1, PDE4D, FCGBP, FMO4, NPSR1, SMPD3,
TMEM150C, HMGCS2, OAS1, MUC3A, PAEP, CA12, IL19, FOLR1, FETUB, CDH15, MCAM, RPTN, HLADRB1, AKNAD1, APCDD1, PALMD, SYTL4, PRB2, TCN1, DACH1, IGFBP3, POU6F2, PRG2, IGFBP6, CACNA1A,
TTN, HOOK2, RUNX1, LGALS12, PCDHB16, HEG1, MMP25, KIT, SEMA6A, ABCA4, TNS1, TENM2, MMP10, C6orf15, BDNF, DPYSL2, SVIL, SNTG2, ATP12A, CSTB, LIPH, CD36, LOXL2, PXDN, WNT16,
ASPM, GBP3, FGFR1, PTGS2, HPGD, HOOK3, RARRES1, CD55, SETBP1, CLDN22, RYR2, MRTFA, AHNAK2, MEF2C, DKK1, CPAMD8, CLDN10, GSN, OBSCN, TPO, KRT14, SPRR3, SEMA3E, FHOD3, NCKAP5,
ASCL1, ADH7, CIDEA, DMBT1, NTS, ADAMTS1, CCN5, BNC1, SUSD2, SGK1, CEACAM1, RGS18, MET, FKBP5, ASXL3, GPRC5A, IL1R2, CHI3L1, ADAMTSL1, POTED, ITGA10, ALDH1A2, ELMOD1, NOL6, AQP7,
HLADQB1, FOS, SLURP1, SYT1, PAMR1, PRB1, MUC20, TFF1, PDE4DIP, TINAGL1, SERPINB2, HCK, LTF, BMP8A, DDIT4, ELAPOR1, GDF15, PLAT, PSCA, RRAD, CPA4, SLC6A2, SPRR1B, LGALSL, PGLYRP4,
TRIM9, DLEC1, PSPH, MUC12, CST2, MUC4, CSGALNACT1, NR4A3, SACK1D, NGEF, DLC1, ST8SIA4, PKHD1L1, POLR2D, CES1, CXCL14, PRSS3, LBP, HCAR3, PSMA7, NRG1, ZBTB7C, KYNU, LY6D, PTPRR,
APOL4, IL7R, CHI3L2, PITRM1, PRR4, KRT6A, TCHH, PRB3, MUC5B, DLK1, FOLH1, MUC6, CTNNA3, CEACAM5, PMEL, BMX, CYP21A2, CST1, MX1, CD200R1, SERPINB3, KRT6B, CFTR, MLC1, FBP1,
CAPN8, F5, GPR15LG, A2M, MUC2, SLC24A3, MAGI1, CCL2, DDR2, KLF4, MLF2, MUC16, NEB, PKP2, GSDMC, SPINK5, TIMP3, CXCL10, PLIN4, PDK4, PLA2G7, KHSRP, HOOK1, CSPG4

Gene set: PRB4
